# MOS (MOS proto-oncogene, serine/threonine kinase)

Organism: Homo sapiens
Source: KEA3, PIPs library
Content: binding partners predicted by PIPs

Interacting proteins (15):
- BCAR1 (BCAR1 scaffold protein, Cas family member)
- CASP3 (caspase 3)
- CGA (glycoprotein hormones, alpha polypeptide)
- CSF1R (colony stimulating factor 1 receptor)
- FLT1 (fms related receptor tyrosine kinase 1)
- GRAP (GRB2 related adaptor protein)
- JAK2 (Janus kinase 2)
- KIT (KIT proto-oncogene, receptor tyrosine kinase)
- MAPK3 (mitogen-activated protein kinase 3)
- PDGFRB (platelet derived growth factor receptor beta)
- PRKCE (protein kinase C epsilon)
- RPL8 (ribosomal protein L8)
- SYK (spleen associated tyrosine kinase)
- WAS (WASP actin nucleation promoting factor)
- ZAP70 (zeta chain of T cell receptor associated protein kinase 70)
